# GOBP_SUPRAMOLECULAR_FIBER_ORGANIZATION

Organism: Homo sapiens
Source: MSigDB 2026.2.Hs, GO biological process

supramolecular fiber organization

Members (794):
ABI1, ABI2, ABITRAM, ABL1, ACTA1, ACTB, ACTC1, ACTG1, ACTN1, ACTN2, ACTR2, ACTR3, ADAMTS3, ADD1, ADD2, ADD3, ADPRHL1, AGFG1, AGFG2, AIF1, AIF1L, AKAP13, AKAP9, ALDOA, ALMS1,
ALOX15, AMOT, ANG, ANKRD1, ANKRD53, AP1AR, APC, APC2, APOA1, APOE, APP, AQP2, AQP5-AS1, ARAP1, ARF1, ARF6, ARFGEF1, ARFIP1, ARFIP2, ARHGAP12, ARHGAP18, ARHGAP25, ARHGAP28, ARHGAP35, ARHGAP36,
ARHGAP40, ARHGAP6, ARHGEF10, ARHGEF10L, ARHGEF12, ARHGEF15, ARHGEF18, ARHGEF2, ARHGEF7, ARL2, ARPC1A, ARPC1B, ARPC2, ARPC3, ARPC4, ARPC5, ARPC5L, ARPIN, ARRB1, ASAP3, ASB2, ATP7A, ATXN7, AURKB, AVIL,
B2M, B4GALT7, BACE1, BAG4, BAIAP2, BAIAP2L1, BAIAP2L2, BASP1, BAX, BBLN, BCAR1, BFSP1, BFSP2, BID, BIN1, BIN3, BLOC1S2, BLOC1S6, BMERB1, BMP10, BRK1, C15orf62, C9orf72, CALD1, CAMP,
CAMSAP1, CAMSAP2, CAMSAP3, CAP1, CAP2, CAPG, CAPN3, CAPZA1, CAPZA2, CAPZA3, CAPZB, CARMIL1, CARMIL2, CARMIL3, CASQ1, CASQ2, CATIP, CAV3, CCDC13, CCDC57, CCDC66, CCDC88A, CCDC88B, CCDC88C, CCL11,
CCL21, CCL24, CCL26, CCN2, CCR7, CCSAP, CD2AP, CD36, CD47, CDC42, CDC42EP1, CDC42EP2, CDC42EP3, CDC42EP4, CDC42EP5, CDH5, CDK5R1, CDK5RAP2, CDKN2A, CDSN, CEP126, CEP192, CFAP100, CFL1, CFL2,
CFLAR, CGNL1, CHP1, CHRNA7, CIB1, CKAP2, CKAP5, CLASP1, CLASP2, CLIP1, CLIP2, CLIP3, CLIP4, CLRN1, CLU, CNN1, CNN2, CNN3, CNP, COBL, COL3A1, COL5A1, CORO1A, CORO1B, CORO1C,
CORO2A, CORO2B, CORO6, CORO7, COTL1, CPAP, CRACD, CRIPT, CRYAB, CSF3, CSNK1D, CSRP1, CSRP2, CSRP3, CST3, CTNNA2, CTTN, CUL3, CX3CL1, CXCL12, CYFIP1, CYFIP2, CYRIA, CYRIB, DAAM2,
DAPK3, DBN1, DCTN1, DES, DIAPH1, DIAPH2, DIAPH3, DLC1, DLG1, DMTN, DNAI3, DNAJB6, DNM2, DPYSL3, DRG1, DSG3, DSP, DSTN, DYNC1H1, DYRK1A, EDN1, EEF1A1, EFEMP2, EFHD2, ELMO1,
ELMO2, ELMO3, EMD, EMILIN1, EML2, EMP2, ENAH, EPHA1, EPPK1, EPS8, ERMN, ESAM, ESPN, ESPNL, EVL, EZR, F11R, F2RL1, FAM107A, FAM171A1, FBLN5, FBN1, FCHSD1, FCHSD2, FER,
FERMT2, FES, FGF13, FHDC1, FHOD1, FHOD3, FKBP1A, FLII, FLNA, FLNC, FMN1, FMN2, FSCN1, FSCN2, FSCN3, FSD1, FURIN, FUS, GAS2, GAS2L1, GAS2L2, GAS2L3, GBA2, GFAP, GHRL,
GHSR, GIPC1, GIT1, GMFB, GMFG, GOLGA2, GPR65, GPX1, GSN, HAUS1, HAUS2, HAUS3, HAUS4, HAUS5, HAUS6, HAUS7, HAUS8, HAX1, HCK, HCLS1, HDAC6, HDGFL3, HIP1, HIP1R, HNRNPA1,
HOOK1, HOOK2, HOOK3, HSP90AB1, HSP90B1, HSPA1A, HSPA1B, HSPA8, HSPG2, IAPP, ILK, INA, INF2, INPP5J, INPP5K, INPPL1, IQGAP1, IQGAP2, IQGAP3, ITGB1BP1, ITGB5, JAK2, JMY, KANK1, KANK2,
KANK3, KANK4, KASH5, KATNA1, KATNAL1, KATNAL2, KATNB1, KATNBL1, KCTD13, KHDC3L, KIF18A, KIF18B, KIF19, KIF21A, KIF24, KIF2A, KIF2B, KIF2C, KLHL24, KLHL41, KPNB1, KPTN, KRT1, KRT10, KRT12,
KRT13, KRT14, KRT15, KRT16, KRT17, KRT18, KRT19, KRT2, KRT20, KRT23, KRT24, KRT25, KRT26, KRT27, KRT28, KRT3, KRT31, KRT32, KRT33A, KRT33B, KRT34, KRT35, KRT36, KRT37, KRT38,
KRT39, KRT4, KRT40, KRT5, KRT6A, KRT6B, KRT6C, KRT7, KRT71, KRT72, KRT73, KRT74, KRT75, KRT76, KRT77, KRT78, KRT79, KRT8, KRT80, KRT81, KRT82, KRT83, KRT84, KRT85, KRT86,
KRT9, LATS1, LCP1, LDLR, LIMA1, LIMCH1, LIMD2, LIMK1, LIMK2, LIMS1, LMOD1, LMOD2, LMOD3, LOX, LOXL3, LPAR1, LTBP2, LTBP4, LUZP1, MAD2L2, MAGEL2, MAP10, MAP1A, MAP1B, MAP1S,
MAP2, MAP4, MAP7D3, MAPRE1, MAPRE3, MAPT, MARCKS, MARCKSL1, MDM2, MECP2, MFAP4, MICAL1, MICAL2, MICAL3, MICALL2, MID1IP1, MIR1-1, MIR138-1, MIR149, MIR20A, MIR21, MIR214, MIR31, MISP, MNMIP1,
MSRB1, MSRB2, MTM1, MTPN, MTSS1, MYADM, MYBPC1, MYBPC2, MYBPC3, MYBPH, MYH11, MYH3, MYH6, MYL2, MYL9, MYLK3, MYO15A, MYO19, MYO1A, MYO1B, MYO1C, MYO1D, MYO1E, MYO1F, MYO1G,
MYO1H, MYO5A, MYO5B, MYO5C, MYO6, MYO7A, MYO7B, MYOC, MYOM1, MYOM2, MYOM3, MYOZ1, MYOZ2, MYOZ3, MYPN, MZT1, MZT2A, MZT2B, NAA80, NAT8, NAT8B, NAV3, NCK1, NCK2, NCKAP1,
NCKAP1L, NCKAP5, NCKAP5L, NDE1, NDEL1, NEB, NEBL, NEDD1, NEDD9, NEFH, NEFL, NEFM, NEURL2, NF2, NIN, NLRP5, NME7, NRAP, NRP1, NUMA1, NUP153, OAZ3, OBSCN, OBSL1, OCLN,
OOEP, PACSIN1, PAFAH1B1, PAK1, PAK2, PAK3, PARK7, PARVA, PAWR, PCM1, PCNT, PDE4DIP, PDGFRA, PDGFRB, PDLIM1, PDXP, PFDN1, PFDN2, PFDN4, PFDN5, PFDN6, PFN1, PFN2, PFN3, PGM5,
PHACTR1, PHLDB2, PICK1, PIK3CA, PIK3R1, PKP1, PKP2, PLA2G1B, PLEC, PLEK, PLEKHG2, PLEKHH2, PLK1, PLK3, PLS1, PLS3, POF1B, PPFIA1, PPFIBP1, PPM1E, PPM1F, PPP1R9A, PPP1R9B, PPP2CA, PPP2CB,
PREX1, PRKCD, PRKCE, PRKD1, PRKN, PROX1, PRPH, PRUNE1, PSEN1, PSRC1, PTGER4, PTK2B, PXN, PYCARD, RAB11A, RAB40B, RAC1, RAC2, RAC3, RAD51B, RAD51C, RAD51D, RANBP9, RAP1GDS1, RAPGEF3,
RASA1, RDX, RFLNA, RFLNB, RGCC, RGS4, RHOA, RHOB, RHOBTB1, RHOBTB2, RHOC, RHOD, RHOF, RHOG, RHOH, RHOJ, RHOQ, RHOU, RHOV, RHPN1, RHPN2, RHPN2P1, RIPK1, RIPK3, RND1,
RND2, RND3, RNH1, ROCK1, ROCK2, RPS3, RUFY3, S100A10, S1PR1, SAMD14, SCIN, SDC4, SEMA5A, SERF1A, SERF1B, SERPINF2, SETD3, SFRP1, SH3BP1, SH3BP4, SH3KBP1, SH3PXD2B, SHANK1, SHANK3, SHROOM1,
SHROOM2, SHROOM3, SHROOM4, SHTN1, SIAH1, SIAH2, SIX4, SKA1, SLAIN1, SLAIN2, SLC9A1, SLIT2, SLK, SMAD3, SMAD4, SNCA, SNX9, SORBS1, SORBS3, SPAST, SPEF1, SPIRE1, SPIRE2, SPTA1, SRC,
SSH1, SSH2, SSH3, SSNA1, STMN1, STMN2, STMN3, STMN4, STMND1, SVIL, SWAP70, SYNPO, SYNPO2, SYNPO2L, TAC1, TACC1, TACC2, TACC3, TACR1, TACSTD2, TAGLN2, TAGLN3, TAOK1, TARDBP, TBCB,
TBCD, TCAP, TCHH, TENM1, TESK1, TGFB3, TGFBR1, THSD4, TJP1, TLE6, TLN1, TMEFF2, TMOD1, TMOD2, TMOD3, TMOD4, TMSB10, TMSB15A, TMSB15B, TMSB15C, TMSB4X, TMSB4Y, TNFAIP1, TNFAIP6, TNNT1,
TNNT2, TNNT3, TNXB, TOGARAM1, TPM1, TPM2, TPM3, TPM4, TPPP, TPPP2, TPPP3, TPX2, TRDN, TREM2, TRIM27, TRIM54, TRIOBP, TRPV3, TRPV4, TSC1, TTBK2, TTC17, TTN, TUBA1A, TUBB1,
TUBB4A, TUBG1, TUBG2, TUBGCP2, TUBGCP3, TUBGCP4, TUBGCP5, TUBGCP6, TWF1, TWF2, USH1C, USP8, USP9X, VASP, VBP1, VHL, VIL1, VILL, VIM, WAS, WASF1, WASF2, WASF3, WASH3P, WASH6P,
WASHC1, WASHC2A, WASHC2C, WASHC3, WASHC4, WASHC5, WASL, WDR1, WDR73, WHAMM, WIPF1, WIPF3, WNT4, XIRP1, XIRP2, XRCC2, ZBED3, ZNF207, ZYX

Exact source: GO:0097435
